Gene list: nose
Species: Homo sapiens
Database: Harmonizome dataset GeneRIF Biological Term Annotations
Description: *Subdivision of face which consists of the nasal skeleton, nasal septum and nasal cavity.. 1a: The part of the face that bears the nostrils and covers the anterior part of the nasal cavity; broadly: this part together with the nasal cavity.nb: The anterior part of the head at the top or end of the muzzle: snout, proboscis.n2. The vertebrate olfactory organ.|Any sense organ (FBbt:00005155) that has function 'detection of chemical stimulus involved in sensory perception (GO:0050907)'.|Any sense organ (FBbt:00005155) that functions in (some) detection of chemical stimulus involved in sensory perception (GO:0050907).|1a: The part of the face that bears the nostrils and covers the anterior part of the nasal cavity; broadly: this part together with the nasal cavity.n1b: The anterior part of the head at the top or end of the muzzle: snout, proboscis.n2: The vertebrate olfactory organ. (Experimental Factor Ontology, EFO_0000828)
Set type: biological term
Association: gene-biological term associations from literature-supported statements describing functions of genes
Measurement: association by literature curation

Genes (9):
- BPIFA1 (BPI fold containing family A member 1)
- NOD1 (nucleotide binding oligomerization domain containing 1)
- NOD2 (nucleotide binding oligomerization domain containing 2)
- HRH3 (histamine receptor H3)
- S100A7 (S100 calcium binding protein A7)
- OR1D2 (olfactory receptor family 1 subfamily D member 2)
- CFTR (CF transmembrane conductance regulator)
- NLRP3 (NLR family pyrin domain containing 3)
- FREM1 (FRAS1 related extracellular matrix 1)
